MEK5 (mitogen-activated protein kinase kinase 5)
Homo sapiens, KEA3, The Kinase Library library

Content: substrates predicted from peptide-array kinase motifs

Predicted substrates (952):
AAMDC, AATF, ABCB1, ABCC4, ABI1, ABL1, ABLIM1, ABLIM2, ABRAXAS1, ACAP1, ACTA1, ACTA2, ACTB, ACTC1, ACTG1, ACTG2, ACTN1, ACTN2, ACTN3, ACTN4, ACVR1B, ADAM10, ADAR, ADARB1, ADCY2,
ADD1, ADGRE5, ADGRG2, ADRA1A, ADRA1D, AFAP1L1, AFDN, AGFG1, AGMO, AGTR1, AHCTF1, AHNAK2, AIP, AK3, AKAP12, AKAP5, AKT1, ALYREF, AMER1, AMOT, AMOTL2, AMPD1, ANKRD33B, ANKS1A, ANLN,
ANO6, ANXA2, ANXA6, AP2B1, APBA3, APLP2, APOBEC3B, APOBEC3G, APP, ARAP3, ARHGAP11A, ARHGAP17, ARHGAP18, ARHGAP21, ARHGAP25, ARHGAP32, ARHGAP35, ARHGAP39, ARHGAP9, ARHGEF12, ARHGEF26, ARL6IP4, ARMC1, ARNT, ARVCF,
ASAP1, ASIC2, ASPHD1, ASPM, ASPSCR1, ATF2, ATG4B, ATG5, ATOSB, ATOX1, ATP2B1, ATP2B2, ATP2B4, ATP8B1, ATXN2, ATXN2L, AURKA, AURKB, AURKC, BABAM1, BAG6, BAHD1, BAIAP2L1, BANK1, BARD1,
BAX, BBX, BIRC5, BLM, BLTP1, BLVRA, BMP2K, BMPER, BMPR2, BORCS6, BRAF, BRCA2, BRWD3, BTK, CA2, CABLES1, CACNA1B, CAD, CALCOCO2, CAMSAP1, CAMSAP2, CAPN1, CAPZB, CARD9, CARHSP1,
CASK, CASKIN1, CASKIN2, CASP3, CASP9, CASR, CASS4, CBARP, CBL, CBX3, CCDC6, CCDC85C, CCDC9, CCM2L, CCNY, CCR5, CCT3, CD226, CD36, CD5, CD7, CD99L2, CDC42EP1, CDCA2, CDCA7,
CDK11B, CDK12, CDK13, CDK16, CDK17, CDK5, CDKL5, CDKN1B, CDKN2A, CDR2L, CENPT, CEP170, CEP170B, CEP72, CGN, CHD1, CHD2, CHERP, CHGB, CHRM1, CISD1, CIT, CLCN1, CLDN18, CLINT1,
CLK1, CLK2, CLK3, CLK4, CLSPN, CLTC, CMYA5, CNN1, CNOT12, COBLL1, CORO1A, CPEB4, CREBBP, CRTC1, CRTC2, CSNK1D, CSNK2B, CT83, CTBP1, CTNNB1, CTNND1, CTPS1, CTTN, CXADR, CYBRD1,
CYFIP1, CYP2E1, CYTH2, CYTH3, DAB2IP, DAPK3, DAPP1, DARS1, DCAF1, DCBLD1, DCBLD2, DCLK2, DCLRE1C, DDX17, DDX39A, DDX39B, DDX3X, DEF6, DENND1A, DES, DGAT1, DGKG, DIAPH3, DIP2B, DKC1,
DLC1, DLG1, DLG5, DMWD, DNAJB1, DNMT1, DNPH1, DOCK5, DOCK7, DRD2, DROSHA, DSP, DST, DUOX1, DUSP11, DYNLT1, E2F7, ECT2, EDC3, EEF1G, EEF2K, EGFR, EHD2, EHD4, EIF1,
EIF1B, EIF2AK2, EIF3G, EIF4B, EIF4E2, EML4, EMSY, ENAH, EP300, EPB41, EPB41L4B, EPC1, EPRS1, EPS8, EPS8L1, EPS8L2, ERBB2, ERBB4, ERBIN, ESYT1, ETV1, ETV5, EVI2A, EXPH5, EZR,
F11R, FARP2, FCGR2A, FERMT3, FGA, FGD3, FGF2, FGG, FHDC1, FHL1, FHOD1, FLII, FLNA, FLNC, FMNL2, FNBP1, FOXA2, FOXG1, FOXO1, FOXO3, FOXO4, FRK, FRMD4A, FRMD4B, FRYL,
FTSJ1, FXYD1, G6PD, GANAB, GARRE1, GCLM, GDI2, GIMAP1-GIMAP5, GIPC1, GIPC3, GIT1, GIT2, GMNN, GMPR2, GMPS, GNA15, GNS, GOLGA4, GPATCH8, GPKOW, GPR37, GRWD1, GSDME, GSK3A, GTF2I,
GTF3C2, H1-2, H2BC10, H2BC12, H2BC12L, H2BC13, H2BC14, H2BC15, H2BC18, H2BC21, H2BC4, H2BC5, H2BC6, H2BC7, H2BC8, H2BC9, H3-3A, H3-3B, H3-4, H3-7, H3C1, H3C10, H3C11, H3C12, H3C13,
H3C14, H3C15, H3C2, H3C3, H3C4, H3C6, H3C7, H3C8, HABP4, HASPIN, HAUS8, HCN2, HDAC4, HELLS, HEXIM1, HNRNPA1, HNRNPA1L2, HNRNPA2B1, HNRNPA3, HNRNPF, HOMER3, HOXA9, HRH1, HSF4, HSP90AB1,
HSPB7, HSPB8, HUWE1, HYCC2, ICAM3, IDH1, IDH2, IFI16, IFRD1, IL2RA, ILF3, ILK, INF2, INPP4A, IQGAP3, IRAK1, IRF3, IRS1, IRS4, ITCH, ITGB4, ITPR2, JMJD6, JUP, KATNA1,
KAZN, KCNA5, KCNAB2, KCND3, KCNH2, KCNJ1, KCNJ11, KCNJ12, KCNJ4, KCNJ5, KCNQ1, KCNQ2, KCNQ3, KCTD10, KCTD3, KDM1A, KHDRBS1, KIAA1217, KIAA1549L, KIAA1671, KIF13B, KIF14, KIF3A, KIF4A, KIFC1,
KLF10, KLF2, KLF4, KNG1, KPNA2, KRIT1, KRT18, KRT19, LAMTOR1, LARP1, LATS1, LATS2, LDHA, LEMD2, LIG1, LIG3, LIMD1, LIMK1, LIMK2, LIMS1, LIX1L, LMBRD2, LMNA, LPAR1, LPP,
LRCH1, LRCH2, LRFN4, LRRK2, LTB4R2, LTF, LUC7L2, LY75, MAD1L1, MAFG, MALT1, MAP1B, MAP3K11, MAP3K20, MAP3K3, MAP3K5, MAP3K7, MAP3K9, MAP4K1, MAP4K2, MAP4K3, MAP7, MAP7D3, MAPK1, MAPK10,
MAPK13, MAPK14, MAPK3, MAPK8, MAPK9, MAPKAP1, MARK1, MARK2, MARK3, MAT2B, MATR3, MAZ, MB, MCM3, MCRIP1, MCTS1, MDM2, MDM4, MEF2C, MEPCE, MET, MICAL1, MICALL2, MINK1, MKI67,
MLPH, MMP14, MOB1A, MOB1B, MOB3A, MPLKIP, MSN, MSX2, MTCL2, MTMR10, MTSS1, MUC1, MYBL1, MYBPC2, MYBPH, MYH1, MYH13, MYH14, MYH2, MYH9, MYL9, MYO10, MYO1C, MYO1E, MYO1F,
MYO1G, MYO3A, MYO9B, MYOD1, MYOM1, MZF1, NADK, NANOG, NAP1L1, NBR1, NCF1, NCF4, NCOR2, NDE1, NDN, NDRG2, NEDD4L, NEO1, NF2, NGFR, NHERF1, NHS, NHSL3, NLGN4X, NONO,
NOSIP, NOTCH2, NOX5, NOXO1, NPEPPS, NPR1, NR0B2, NR1I2, NR1I3, NR3C1, NSD1, NUFIP2, NUMA1, NUMB, NUP133, NUP35, NUP93, OBI1, OGG1, ORAI1, OSBPL6, OTUD4, OXR1, P4HA1, P4HB,
PA2G4, PABPC1, PACSIN2, PAK2, PAK4, PAK6, PALM2AKAP2, PAPSS2, PARD3B, PARVA, PARVB, PASK, PCDH7, PCGF2, PCM1, PDCD11, PDCL, PDE3A, PDGFRA, PDPK1, PELI1, PFKFB2, PGK1, PGK2, PHACTR4,
PHF6, PHIP, PHLDB1, PHLDB2, PHLPP1, PHLPP2, PHRF1, PI4KA, PIGB, PIK3CG, PIM1, PIP4K2A, PIP5K1C, PITPNA, PKP1, PKP2, PKP3, PLA2G4A, PLCG2, PLCH1, PLD1, PLD2, PLEC, PLEK, PLEKHA3,
PLEKHA5, PLEKHA6, PLEKHH1, PLSCR1, PLXNB1, PML, PNP, POF1B, POLR1G, PPARGC1A, PPFIA1, PPFIBP1, PPHLN1, PPIA, PPIP5K1, PPP1R10, PPP1R12A, PPP1R12C, PPP1R13L, PPP1R14D, PPP2R5C, PPP2R5D, PRAG1, PREX1, PRICKLE1,
PRKACA, PRKACB, PRKACG, PRKCA, PRKCD, PRKCQ, PRKCSH, PRKG1, PRKN, PRM2, PRMT5, PRP4K, PRPF31, PRPF38A, PRR15, PRR5L, PRRC2A, PRRC2C, PTGDR2, PTK2, PTPN12, PTPN13, PTPN14, PTPRB, PTPRD,
PTPRF, PTTG1, PUM1, PUM2, PYM1, RAB10, RAB11A, RAB11B, RAB1A, RAB1B, RAB25, RAB27A, RAB27B, RAB29, RAB2A, RAB2B, RAB35, RAB3A, RAB3B, RAB3C, RAB3D, RAB44, RAB7A, RAB8A, RAB8B,
RACGAP1, RACK1, RAD9A, RAF1, RAI1, RAI14, RALGAPA2, RAP1GAP, RAP1GAP2, RAPH1, RASA1, RASA3, RASAL3, RASGRP1, RASGRP2, RASGRP3, RASSF1, RB1, RBBP4, RBBP6, RBBP7, RBM15B, RBM27, RBM39, RDX,
REEP3, RELA, REPS1, RET, REV3L, RFX7, RGS3, RHBDD1, RHPN2, RIC1, RICTOR, RIPOR1, RIPOR2, RMDN2, RPL15, RPL18, RPL4, RPL7, RPS11, RPS17, RPS6KC1, RPTOR, RRAS, RRBP1, RTKN,
S1PR1, SAC3D1, SACK1B, SACK1F, SACK1H, SAPCD2, SASH1, SATB1, SCAMP4, SCN1A, SCN5A, SCYL1, SDCBP, SDK2, SEC23IP, SELPLG, SEMA6B, SENP3, SEPTIN5, SETD1A, SETD2, SF1, SF3B1, SFMBT1, SFPQ,
SGCA, SH2D4B, SHANK3, SHB, SHC1, SHOC2, SHROOM2, SHROOM3, SHROOM4, SIAH1, SKP2, SLC12A1, SLC12A2, SLC12A5, SLC20A2, SLC44A2, SLC45A4, SLC4A4, SLC6A3, SLC6A4, SLC9A5, SLK, SLTM, SLX9, SMAD3,
SMAD4, SMARCC2, SMCR8, SMIM13, SMN1, SMN2, SNRK, SNW1, SOCS6, SOX9, SP1, SPATS2, SPATS2L, SPEN, SPN, SPRY2, SRCAP, SRF, SRPK2, SRRM1, SRSF1, SRSF10, SRSF2, SRSF7, SRSF8,
SRSF9, SSH2, STAG2, STIM1, STK10, STK11, STK24, STK26, STK3, STK38, STK38L, STK4, STOX1, STX4, SUCLG1, SUN1, SUN2, SUPT16H, SUPT5H, SVIL, SYK, SYMPK, SYNM, SYNRG, SYT6,
TANC1, TAOK1, TAOK2, TARS1, TBC1D1, TBC1D10C, TBC1D14, TBC1D3, TBC1D4, TBC1D5, TBX3, TBXA2R, TCOF1, TENT5D, TERF1, TERF2IP, TGFBR1, TGM1, TGM3, THOC5, THSD1, TIAM1, TICRR, TIRAP, TMEM209,
TNFAIP3, TNFRSF10A, TNFRSF1A, TNIK, TNKS, TNNI3, TNNT2, TNS1, TNS2, TNS4, TOPORS, TOR4A, TP53, TPD52L2, TRA2A, TRA2B, TRAK1, TRIM3, TRIOBP, TRPC1, TRPM7, TRPM8, TRPV6, TTBK1, TTBK2,
TTC7A, TTF1, TTN, TUBA1A, TUBA1B, TUBA1C, TUBA3C, TUBA3D, TUBA3E, TWIST1, UBAP1, UBAP2L, UBASH3B, UBE2I, UBE2O, UFC1, UNC13D, UNG, USP35, USP43, UTP15, VANGL1, VCL, VCP, VDR,
VEPH1, VIM, VRK1, VTN, WAC, WASHC2A, WASHC2C, WDR13, WDR20, WDR62, WIPF2, WNK1, XRCC5, XRCC6, YBX3, YIF1A, ZBTB48, ZC3H4, ZC3HAV1, ZDHHC8, ZFHX2, ZFHX3, ZFHX4, ZHX3, ZNF318,
ZNF326, ZNF687
